MP:0000023 abnormal ear position
Mus musculus, Enrichr library MGI Mammalian Phenotype 2017

Set type: genes associated with a phenotype

Genes (11):
- Chrd (chordin)
- Ednra (endothelin receptor type A)
- Zic3 (zinc finger protein of the cerebellum 3)
- Kat6b (K(lysine) acetyltransferase 6B)
- Fgfr1 (fibroblast growth factor receptor 1)
- Htt (huntingtin)
- Hmx1 (H6 homeobox 1)
- Kras (Kras proto-oncogene, GTPase)
- Tbx15 (T-box 15)
- Cdh23 (cadherin related 23 (otocadherin))
- Cisd2 (CDGSH iron sulfur domain 2)
